U5 snRNP (GO:0005682)
Mus musculus, miEAA, GO Annotations indirect mature

microRNAs (25):
mmu-miR-125b-1-3p, mmu-miR-136-5p, mmu-miR-181a-5p, mmu-miR-1b-5p, mmu-miR-207, mmu-miR-223-3p, mmu-miR-298-5p, mmu-miR-3091-5p, mmu-miR-3097-3p, mmu-miR-329-3p, mmu-miR-337-3p, mmu-miR-344-3p, mmu-miR-344c-3p, mmu-miR-362-3p, mmu-miR-425-5p, mmu-miR-466b-3p, mmu-miR-466c-3p, mmu-miR-466g, mmu-miR-466m-3p, mmu-miR-466o-3p, mmu-miR-466p-3p, mmu-miR-5098, mmu-miR-541-5p, mmu-miR-709, mmu-miR-717
